# lateral preglomerular nucleus

Organism: Danio rerio
Source: Alliance of Genome Resources curated wild-type expression
Aspect: zebrafish anatomy

Preglomerular nucleus which is located between the rostral and medial preglomerular nuclei of the caudal tuberculum. From Neuroanatomy of the Zebrafish Brain.

Genes expressed here (18):
- anos1a (anosmin 1a): (Adult, RNA in situ) PMID:22472058
- anos1b (anosmin 1b): (Adult, RNA in situ) PMID:22472058
- cadm1a (cell adhesion molecule 1a): (Adult, RNA in situ) PMID:18095341
- cadm2a (cell adhesion molecule 2a): (Adult, RNA in situ) PMID:18095341
- cadm3 (cell adhesion molecule 3): (Adult, RNA in situ) PMID:18095341
- cdh6 (cadherin 6): (Adult, RNA in situ) PMID:25612302
- dre-mir-139 (microRNA 139): (Adult, RNA in situ) PMID:17711588
- dre-mir-222 (microRNA 222): (Adult, RNA in situ) PMID:17711588
- gad1b (glutamate decarboxylase 1b): (Adult, RNA in situ) PMID:19673006
- grm1a (glutamate metabotropic receptor 1a): (Adult, RNA in situ) PMID:23047810
- grm1b (glutamate metabotropic receptor 1b): (Adult, RNA in situ) PMID:23047810
- id2a (inhibitor of DNA binding 2a): (Adult, RNA in situ) PMID:26107416
- id3 (inhibitor of DNA binding 3): (Adult, RNA in situ) PMID:26107416
- id4 (inhibitor of DNA binding 4): (Adult, RNA in situ) PMID:26107416
- pcdh17 (protocadherin 17): (Adult, RNA in situ) PMID:25612302
- pcdh19 (protocadherin 19): (Adult, RNA in situ) PMID:25612302
- ppp1r1b (protein phosphatase 1, regulatory (inhibitor) subunit 1B): (Adult, immunohistochemistry) PMID:27540357
- zbtb18 (zinc finger and BTB domain containing 18): (Adult, RNA in situ) PMID:26107416

Identifier: ZFA:0000209
Synonyms: lateral preglomerular nuclei
Parent terms: is a preglomerular nucleus
